GO term: cardiac myofibril
Species: Bos taurus
Database: Gene Ontology annotations
Description: A cardiac myofibril is a myofibril specific to cardiac muscle cells.
Identifier: GO:0097512
Parent terms: is a myofibril
Aspect: cellular component
Evidence codes: IDA direct assay; IEA electronic annotation

Genes annotated directly (6):
- DES (desmin): located in, IEA
- MYH7B (myosin heavy chain 7B): located in, IEA
- MYL2 (myosin light chain 2): located in, IEA
- TNNC1 (troponin C1, slow skeletal and cardiac type): located in, IDA PMID:2933134
- TNNI3 (troponin I3, cardiac type): located in, IDA PMID:2933134; IEA
- TPM1 (tropomyosin 1): located in, IDA PMID:11423419
